PMC7595134-NIHMS1544918-supplement-1.xlsx-T2 12- Genes Published datasets-Aging UP
Homo sapiens, Enrichr library Rummagene signatures

Study: PMC7595134
Set type: gene sets mined from supplementary tables of open-access papers
Resource: https://rummagene.com/

Labelled up (46):
- CAMP (cathelicidin antimicrobial peptide)
- LGALS3BP (galectin 3 binding protein)
- RSAD2 (radical S-adenosyl methionine domain containing 2)
- USP18 (ubiquitin specific peptidase 18)
- CXCL16 (C-X-C motif chemokine ligand 16)
- IL1R1 (interleukin 1 receptor type 1)
- LCN2 (lipocalin 2)
- MMP12 (matrix metallopeptidase 12)
- ST8SIA6 (ST8 alpha-N-acetyl-neuraminide alpha-2,8-sialyltransferase 6)
- DUSP1 (dual specificity phosphatase 1)
- LTF (lactotransferrin)
- S100A8 (S100 calcium binding protein A8)
- CD274 (CD274 molecule)
- IFITM3 (interferon induced transmembrane protein 3)
- CD74 (CD74 molecule)
- CD44 (CD44 molecule (IN blood group))
- IGF2R (insulin like growth factor 2 receptor)
- AXL (AXL receptor tyrosine kinase)
- FGL2 (fibrinogen like 2)
- CD36 (CD36 molecule (CD36 blood group))
- CCL3L1 (C-C motif chemokine ligand 3 like 1)
- CYFIP2 (cytoplasmic FMR1 interacting protein 2)
- CLEC7A (C-type lectin domain containing 7A)
- APOE (apolipoprotein E)
- FXYD5 (FXYD domain containing ion transport regulator 5)
- UBE2E2 (ubiquitin conjugating enzyme E2 E2)
- CCL3 (C-C motif chemokine ligand 3)
- IFITM2 (interferon induced transmembrane protein 2)
- ANXA2 (annexin A2)
- LGALS3 (galectin 3)
- LY9 (lymphocyte antigen 9)
- CXCL13 (C-X-C motif chemokine ligand 13)
- CCL18 (C-C motif chemokine ligand 18)
- CST7 (cystatin F)
- IQGAP1 (IQ motif containing GTPase activating protein 1)
- CYBB (cytochrome b-245 beta chain)
- TTR (transthyretin)
- CCL3L3 (C-C motif chemokine ligand 3 like 3)
- USP41P (ubiquitin specific peptidase 41, pseudogene)
- RAI14 (retinoic acid induced 14)
- ANXA2P2 (annexin A2 pseudogene 2)
- S100A9 (S100 calcium binding protein A9)
- SPP1 (secreted phosphoprotein 1)
- CTSE (cathepsin E)
- EGR2 (early growth response 2)
- CXCR4 (C-X-C motif chemokine receptor 4)
